Organism: Drosophila melanogaster
Source: Gene Ontology annotations
Aspect: biological process
Evidence codes: IBA biological aspect of ancestor; IEA electronic annotation

Genes annotated directly (3):
- Ctu1 (Cytosolic thiouridylase subunit 1): involved in, IBA
- Ctu2 (Cytosolic thiouridylase subunit 2): involved in, IBA
- Uba4 (Ubiquitin-like activating enzyme 4): involved in, IEA; IBA

Further genes annotated to more specific terms (1):
CG3021

GO term: tRNA wobble position uridine thiolation
The process in which a uridine residue at position 34 in the anticodon of a tRNA is post-transcriptionally thiolated at the C2 position. This process involves transfer of a sulfur from L-cysteine to position C2 by several steps.
Identifier: GO:0002143
Synonyms: tRNA wobble uridine thiolation; wobble position s2U biosynthesis
Parent terms: is a tRNA wobble uridine modification; is a tRNA thio-modification
Child terms with annotated genes: mitochondrial tRNA wobble position uridine thiolation (1)
